Organism: Xenopus laevis
Source: Gene Ontology annotations
Aspect: biological process
Evidence codes: ISS sequence or structural similarity

Genes annotated directly (2):
- ephb1.S (EPH receptor B1 S homeolog): acts upstream of or within, ISS
- srpx2.L (sushi-repeat containing protein X-linked 2 L homeolog): acts upstream of or within, ISS

GO term: positive regulation of synapse assembly
Any process that activates, maintains or increases the frequency, rate or extent of synapse assembly, the aggregation, arrangement and bonding together of a set of components to form a synapse.
Identifier: GO:0051965
Synonyms: positive regulation of synapse biogenesis; positive regulation of synaptogenesis; up regulation of synapse assembly; up-regulation of synapse assembly; upregulation of synapse assembly
Parent terms: is a positive regulation of nervous system development; is a regulation of synapse assembly; is a positive regulation of cell junction assembly
Regulates: positively regulates synapse assembly
